# CCND2 (cyclin D2)

Organism: Homo sapiens
Source: TransmiR v3, ChIP-seq

Level 1: binding at a predicted promoter (5):
hsa-mir-6859-2, hsa-mir-3143, hsa-mir-12136, hsa-mir-1302-10, hsa-mir-4746

Level 2: binding at a promoter supported by high-throughput data (21):
- hsa-mir-6785
- hsa-mir-1291
- hsa-mir-554
- hsa-mir-638
- hsa-mir-6807
- hsa-mir-8086
- hsa-mir-6793
- hsa-mir-6878
- hsa-mir-4485
- hsa-mir-3651
- hsa-mir-6514
- hsa-mir-6766
- hsa-mir-4748
- hsa-mir-8055
- hsa-mir-5582
- hsa-mir-4659a
- hsa-mir-609
- hsa-mir-1248
- hsa-mir-6859-3
- hsa-mir-6884
- hsa-mir-4651
